Organism: Homo sapiens
Source: miEAA, NPInter mature

microRNAs (92):
- hsa-miR-103a-2-5p
- hsa-miR-105-3p
- hsa-miR-1197
- hsa-miR-1207-3p
- hsa-miR-1236-3p
- hsa-miR-1290
- hsa-miR-132-3p
- hsa-miR-138-2-3p
- hsa-miR-182-3p
- hsa-miR-183-3p
- hsa-miR-185-3p
- hsa-miR-190a-5p
- hsa-miR-190b-5p
- hsa-miR-1910-5p
- hsa-miR-193a-3p
- hsa-miR-193b-3p
- hsa-miR-194-3p
- hsa-miR-194-5p
- hsa-miR-2054
- hsa-miR-21-3p
- hsa-miR-2115-3p
- hsa-miR-2117
- hsa-miR-212-3p
- hsa-miR-218-2-3p
- hsa-miR-224-3p
- hsa-miR-297
- hsa-miR-29b-2-5p
- hsa-miR-300
- hsa-miR-302a-3p
- hsa-miR-30a-3p
- hsa-miR-30b-3p
- hsa-miR-30c-1-3p
- hsa-miR-30d-3p
- hsa-miR-30e-3p
- hsa-miR-31-3p
- hsa-miR-3120-3p
- hsa-miR-3121-3p
- hsa-miR-3125
- hsa-miR-3148
- hsa-miR-3154
- hsa-miR-3163
- hsa-miR-3174
- hsa-miR-3176
- hsa-miR-3182
- hsa-miR-330-3p
- hsa-miR-335-3p
- hsa-miR-33a-3p
- hsa-miR-34b-3p
- hsa-miR-362-3p
- hsa-miR-374a-3p
- hsa-miR-376a-5p
- hsa-miR-378a-3p
- hsa-miR-380-3p
- hsa-miR-381-3p
- hsa-miR-382-3p
- hsa-miR-409-3p
- hsa-miR-4273
- hsa-miR-4282
- hsa-miR-4291
- hsa-miR-4299
- hsa-miR-4312
- hsa-miR-433-3p
- hsa-miR-449c-3p
- hsa-miR-466
- hsa-miR-486-3p
- hsa-miR-488-3p
- hsa-miR-491-3p
- hsa-miR-494-3p
- hsa-miR-495-3p
- hsa-miR-499a-3p
- hsa-miR-500a-3p
- hsa-miR-501-3p
- hsa-miR-508-3p
- hsa-miR-513a-3p
- hsa-miR-522-3p
- hsa-miR-526b-3p
- hsa-miR-548c-3p
- hsa-miR-548u
- hsa-miR-551b-3p
- hsa-miR-561-3p
- hsa-miR-5688
- hsa-miR-573
- hsa-miR-579-3p
- hsa-miR-603
- hsa-miR-624-3p
- hsa-miR-627-5p
- hsa-miR-633
- hsa-miR-656-3p
- hsa-miR-924
- hsa-miR-942-5p
- hsa-miR-96-3p
- hsa-miR-98-5p

microRNA set: RBM12
